nucleus-vacuole junction
Saccharomyces cerevisiae S288C, Gene Ontology annotations

An organelle membrane contact site formed between the vacuole membrane and the outer nuclear membrane. In S. cerevisiae these contacts are mediated through direct physical interaction between Vac8p and Nvj1p.

Identifier: GO:0071561
Synonyms: nucleus-vacuole membrane contact site; NV junction; NVJ
Parent terms: is a organelle membrane contact site
Aspect: cellular component
Evidence codes: IBA biological aspect of ancestor; IDA direct assay; IMP mutant phenotype; IPI physical interaction

Genes annotated directly (22):
- CVM1 (Cvm1p): is active in, IDA PMID:35766971
- CVM2 (Cvm2p): located in, IDA PMID:40601406
- LAM5 (Lam5p): located in, IDA PMID:26001273
- LAM6 (Lam6p): located in, IDA PMID:25987606; IDA PMID:26001273; IDA PMID:26119743
- MDM1 (Mdm1p): located in, IDA PMID:26283797
- NSG1 (Nsg1p): is active in, IDA PMID:41132095; IDA (existence overlaps cellular response to glucose starvation) PMID:42227952
- NSG2 (Nsg2p): is active in, IDA PMID:41132095; IDA (existence overlaps cellular response to glucose starvation) PMID:42227952
- NVJ1 (Nvj1p): is active in, IDA PMID:10888680 | located in, IDA PMID:10888680
- NVJ2 (Nvj2p): located in, IDA PMID:22250200
- NVJ3 (Nvj3p): is active in, IDA PMID:26283797
- PDR16 (phosphatidylinositol transporter): located in, IDA PMID:29187527
- PEX31 (peroxisome biogenesis protein): is active in, IDA PMID:41132095
- SCS2 (phosphatidylinositol-binding protein SCS2): located in, IDA PMID:25420878
- SHR5 (Shr5p): is active in, IDA PMID:41132095
- SWH1 (oxysterol-binding protein related protein SWH1): located in, IDA PMID:25420878
- TCB1 (tricalbin): is active in, IDA PMID:41132095
- VAC8 (protein anchor VAC8): located in, IDA PMID:10888680; IPI with NVJ1 PMID:10888680
- VPS13 (membrane morphogenesis protein VPS13): is active in, IMP PMID:41213228 | located in, IDA PMID:26370498; IDA PMID:27280386; IDA PMID:30018089
- VPS15 (ubiquitin-binding serine/threonine protein kinase VPS15): is active in, IBA | located in, IDA PMID:23335340
- VPS34 (phosphatidylinositol 3-kinase VPS34): located in, IDA PMID:23335340
- YPF1 (aspartic endopeptidase): is active in, IDA (existence overlaps cellular response to glucose starvation) PMID:42227952
- YPT35 (Ypt35p): located in, IDA PMID:30018089
